Organism: Homo sapiens
Source: DisGeNET, all sources
Class: Finding

Score 0.1 to 0.3 (53):
- ALX3 (ALX homeobox 3)
- CHN1 (chimerin 1)
- CTBP1 (C-terminal binding protein 1)
- CTNND2 (catenin delta 2)
- EDN1 (endothelin 1)
- EXT2 (exostosin glycosyltransferase 2)
- EYA1 (EYA transcriptional coactivator and phosphatase 1)
- GPC4 (glypican 4)
- FGFR1 (fibroblast growth factor receptor 1)
- FLNB (filamin B)
- GPC3 (glypican 3)
- GNAI3 (G protein subunit alpha i3)
- HNRNPU (heterogeneous nuclear ribonucleoprotein U)
- LETM1 (leucine zipper and EF-hand containing transmembrane protein 1)
- LRP5 (LDL receptor related protein 5)
- PLCB4 (phospholipase C beta 4)
- RAP1A (RAP1A, member of RAS oncogene family)
- RAP1B (RAP1B, member of RAS oncogene family)
- SALL1 (spalt like transcription factor 1)
- SIX1 (SIX homeobox 1)
- TCOF1 (treacle ribosome biogenesis factor 1)
- KDM6A (lysine demethylase 6A)
- WHCR (Wolf-Hirschhorn syndrome)
- NSD2 (nuclear receptor binding SET domain protein 2)
- KMT2D (lysine methyltransferase 2D)
- ALX1 (ALX homeobox 1)
- NAA10 (N-alpha-acetyltransferase 10, NatA catalytic subunit)
- SYNGAP1 (synaptic Ras GTPase activating protein 1)
- SEMA5A (semaphorin 5A)
- EFTUD2 (elongation factor Tu GTP binding domain containing 2)
- POLR1C (RNA polymerase I and III subunit C)
- SEMA3E (semaphorin 3E)
- WASHC5 (WASH complex subunit 5)
- MAFB (MAF bZIP transcription factor B)
- SF3B4 (splicing factor 3b subunit 4)
- STAG2 (STAG2 cohesin complex component)
- CPLX1 (complexin 1)
- TXNL4A (thioredoxin like 4A)
- CCDC22 (CCC complex scaffolding subunit CCDC22)
- ANKRD11 (ankyrin repeat domain 11)
- POLR1D (RNA polymerase I and III subunit D)
- DACT1 (dishevelled binding antagonist of beta catenin 1)
- FGFRL1 (fibroblast growth factor receptor like 1)
- PRMT7 (protein arginine methyltransferase 7)
- BCOR (BCL6 corepressor)
- CHD7 (chromodomain helicase DNA binding protein 7)
- ARID1B (AT-rich interaction domain 1B)
- COL25A1 (collagen type XXV alpha 1 chain)
- UBE3B (ubiquitin protein ligase E3B)
- B3GLCT (beta 3-glucosyltransferase)
- SIX5 (SIX homeobox 5)
- VPS13B (vacuolar protein sorting 13 homolog B)
- KIF7 (kinesin family member 7)

Disease: Preauricular skin tag
UMLS: C1860816
